Organism: Homo sapiens
Source: miEAA, miRTarBase mature

microRNAs (17):
- hsa-miR-1224-3p
- hsa-miR-3155a
- hsa-miR-3155b
- hsa-miR-32-3p
- hsa-miR-4438
- hsa-miR-4474-5p
- hsa-miR-4680-5p
- hsa-miR-4714-3p
- hsa-miR-4735-5p
- hsa-miR-484
- hsa-miR-501-3p
- hsa-miR-502-3p
- hsa-miR-6504-3p
- hsa-miR-676-5p
- hsa-miR-7151-3p
- hsa-miR-767-5p
- hsa-miR-8086

microRNA set: COL23A1
